PMC3102637-1471-2105-12-99-S2.XLSX-11 Sigpathways In AA P 0 001-Unnamed 19 TEAD1
Homo sapiens, Enrichr library Rummagene transcription factors

Study: PMC3102637
Set type: gene sets mined from supplementary tables of open-access papers
Resource: https://rummagene.com/

Genes (11):
GRIN2B, COL5A1, CHRNA3, GJA1, CPA2, ATP1B4, ADORA2A, UNC5D, GNAS, ADCY8, GALNT7
